Transcription factor: Tal1 (T cell acute lymphocytic leukemia 1)
Organism: Mus musculus
Source: TFLink, small- and large-scale evidence (part 4 of 4)

Targets, continued:
Sema3a, Sema3c, Sema3d, Sema3f, Sema3g, Sema4a, Sema4b, Sema4c, Sema4d, Sema4g, Sema5b, Sema6a, Sema6b, Sema6c, Sema6d, Senp1, Senp2, Senp3, Senp5, Senp6, Senp7, Senp8, Sephs1, Sephs2, Sepsecs,
Septin1, Septin10, Septin11, Septin2, Septin4, Septin7, Septin8, Septin9, Serac1, Serbp1, Serf2, Sergef, Serhl, Serinc1, Serinc2, Serinc3, Serinc4, Serinc5, Serp2, Serpina10, Serpina3a, Serpina3g, Serpina3i, Serpinb10, Serpinb2,
Serpinb6a, Serpinb6d, Serpinb8, Serpinb9, Serpinb9c, Serpinc1, Serpinf1, Serpinh1, Serpini1, Sertad1, Sertad2, Sertad3, Sertad4, Sertm2, Sesn1, Sesn2, Sesn3, Set, Setd1a, Setd1b, Setd2, Setd3, Setd5, Setd6, Setdb2,
Setx, Sez6, Sez6l, Sez6l2, Sf1, Sf3a1, Sf3a2, Sf3a3, Sf3b1, Sf3b2, Sf3b3, Sf3b4, Sf3b6, Sfi1, Sfmbt1, Sfmbt2, Sfpq, Sfr1, Sfrp5, Sfswap, Sft2d1, Sfta2, Sftpc, Sfxn1, Sfxn2,
Sfxn3, Sfxn5, Sgcb, Sgce, Sgf29, Sgk1, Sgms1, Sgo1, Sgo2, Sgpl1, Sgpp2, Sgsh, Sgsm1, Sgsm2, Sgsm3, Sgta, Sgtb, Sh2b1, Sh2b2, Sh2b3, Sh2d3c, Sh2d4a, Sh2d6, Sh3bgrl3, Sh3bp2,
Sh3bp5, Sh3d19, Sh3gl1, Sh3glb1, Sh3glb2, Sh3kbp1, Sh3pxd2b, Sh3rf1, Sh3tc1, Sh3tc2, Shank1, Shank2, Shank3, Sharpin, Shb, Shbg, Shc1, Shc2, Shc4, Shcbp1l, Shf, Shfl, Shisa2, Shisa4, Shisa5,
Shisa7, Shisa8, Shkbp1, Shld1, Shld2, Shmt1, Shoc2, Shox2, Shprh, Shroom3, Shtn1, Siae, Siah1a, Siah1b, Siah2, Sidt1, Sidt2, Siglec5, Siglece, Sigmar1, Sik2, Sik3, Sike1, Sim2, Simc1,
Sin3a, Sin3b, Sinhcaf, Sipa1, Sipa1l2, Sipa1l3, Sir2l1, Siral2, Sirpa, Sirpb1c, Sirt1, Sirt2, Sirt3, Sirt4, Sirt6, Sirt7, Siva1, Six1, Six3, Six4, Ska3, Skap1, Ski, Skic2, Skic8,
Skil, Skint11, Skp1, Skp2, Sla, Sla2, Slain1, Slain2, Slamf1, Slamf6, Slamf8, Slbp, Slc10a4-ps, Slc10a6, Slc10a7, Slc11a1, Slc11a2, Slc12a1, Slc12a4, Slc12a5, Slc12a6, Slc12a7, Slc13a1, Slc13a2, Slc13a3,
Slc13a4, Slc13a5, Slc14a1, Slc15a1, Slc15a2, Slc15a3, Slc15a4, Slc16a1, Slc16a11, Slc16a13, Slc16a14, Slc16a3, Slc16a6, Slc17a1, Slc17a3, Slc17a4, Slc17a5, Slc17a8, Slc17a9, Slc18a1, Slc18a2, Slc19a1, Slc19a2, Slc19a3, Slc1a1,
Slc1a2, Slc1a3, Slc1a4, Slc1a5, Slc20a1, Slc20a2, Slc22a12, Slc22a15, Slc22a21, Slc22a23, Slc22a3, Slc22a4, Slc22a5, Slc23a1, Slc23a2, Slc24a2, Slc24a4, Slc25a1, Slc25a10, Slc25a12, Slc25a14, Slc25a16, Slc25a17, Slc25a19, Slc25a21,
Slc25a22, Slc25a23, Slc25a25, Slc25a28, Slc25a29, Slc25a3, Slc25a30, Slc25a32, Slc25a33, Slc25a34, Slc25a36, Slc25a38, Slc25a39, Slc25a4, Slc25a40, Slc25a42, Slc25a44, Slc25a45, Slc25a46, Slc25a5, Slc25a51, Slc26a1, Slc26a11, Slc26a2, Slc26a6,
Slc26a9, Slc27a2, Slc27a3, Slc27a4, Slc27a5, Slc28a2, Slc29a1, Slc29a3, Slc29a4, Slc2a1, Slc2a2, Slc2a3, Slc2a5, Slc2a6, Slc2a9, Slc30a1, Slc30a10, Slc30a2, Slc30a3, Slc30a5, Slc30a6, Slc30a7, Slc30a9, Slc31a1, Slc33a1,
Slc34a3, Slc35a1, Slc35a3, Slc35a4, Slc35a5, Slc35b1, Slc35b2, Slc35b3, Slc35b4, Slc35c1, Slc35d1, Slc35d2, Slc35e1, Slc35e2, Slc35f3, Slc35f5, Slc35g1, Slc35g3, Slc35h1, Slc36a1, Slc36a2, Slc36a3, Slc37a1, Slc37a3, Slc38a1,
Slc38a10, Slc38a11, Slc38a12, Slc38a2, Slc38a3, Slc38a5, Slc38a6, Slc38a7, Slc38a8, Slc39a1, Slc39a13, Slc39a14, Slc39a2, Slc39a3, Slc39a5, Slc39a6, Slc39a7, Slc39a8, Slc39a9, Slc3a2, Slc40a1, Slc41a2, Slc41a3, Slc43a1, Slc43a2,
Slc43a3, Slc44a5, Slc45a1, Slc45a2, Slc45a4, Slc46a3, Slc47a2, Slc48a1, Slc49a3, Slc4a1, Slc4a10, Slc4a1ap, Slc4a2, Slc4a3, Slc4a4, Slc4a5, Slc4a7, Slc4a8, Slc50a1, Slc51b, Slc52a2, Slc52a3, Slc5a5, Slc5a6, Slc5a8,
Slc60a1, Slc60a2b, Slc61a1, Slc66a2, Slc66a3, Slc67a2, Slc68a1, Slc68a2, Slc6a12, Slc6a17, Slc6a6, Slc6a9, Slc72a1, Slc75a1, Slc7a1, Slc7a10, Slc7a11, Slc7a15, Slc7a4, Slc7a5, Slc7a6os, Slc7a7, Slc7a8, Slc7a9, Slc8a1,
Slc8a3, Slc9a1, Slc9a2, Slc9a6, Slc9a8, Slc9a9, Slc9b1, Slc9b2, Slc9d1, Slco1a1, Slco2b1, Slco3a1, Slco4a1, Slco5a1, Slf1, Slf2, Slfn14, Slfn4, Slfn5, Slfn9, Slit2, Slitrk2, Slk, Slmap, Slpi,
Sltm, Slu7, Slx1b, Slx4, Slx4ip, Smad1, Smad2, Smad3, Smad4, Smad5, Smad6, Smad7, Smap2, Smarca4, Smarca5, Smarcad1, Smarcal1, Smarcb1, Smarcc1, Smarcc2, Smarcd1, Smarcd2, Smarcd3, Smarce1, Smc1a,
Smc2, Smc3, Smc4, Smchd1, Smco4, Smcr8, Smdt1, Smg1, Smg5, Smg6, Smg7, Smg8, Smg9, Smim1, Smim10l1, Smim12, Smim13, Smim14, Smim19, Smim22, Smim29, Smim3, Smim30, Smim33, Smim35,
Smim43, Smim7, Smim8, Smn1, Smndc1, Smo, Smox, Smpd1, Smpd2, Smpd3, Smpd4, Smpd5, Smtn, Smtnl1, Smu1, Smurf1, Smurf2, Smyd1, Smyd2, Smyd3, Smyd4, Snai3, Snap23, Snap25, Snap29,
Snap91, Snapc1, Snapc2, Snapc3, Snapc4, Snapc5, Snapin, Sncaip, Snd1, Sned1, Snf8, Snhg16, Snip1, Snn, Snorc, Snph, Snrk, Snrnp200, Snrnp25, Snrnp27, Snrnp35, Snrnp40, Snrnp70, Snrpa, Snrpa1,
Snrpb, Snrpb2, Snrpd1, Snrpd2, Snrpd3, Snrpe, Snrpg, Sntg1, Snu13, Snupn, Snx1, Snx11, Snx13, Snx14, Snx15, Snx16, Snx17, Snx18, Snx19, Snx2, Snx21, Snx22, Snx25, Snx27, Snx29,
Snx3, Snx30, Snx32, Snx33, Snx4, Snx5, Snx6, Snx7, Snx8, Snx9, Soat1, Soat2, Socs1, Socs2, Socs4, Socs5, Socs6, Sod1, Sod2, Son, Sorbs1, Sorbs2, Sorcs2, Sort1, Sos1,
Sowahc, Sox1, Sox13, Sox17, Sox6, Sox9, Sp1, Sp100, Sp140l2, Sp2, Sp3, Sp4, Spa17, Spaca6, Spaca7b, Spaca9, Spag16, Spag17, Spag5, Spag6, Spag7, Spag9, Sparc, Spart, Spast,
Spata1, Spata13, Spata17, Spata2, Spata20, Spata24, Spata2l, Spata3, Spata31, Spata31d1a, Spata31e2, Spata31f1a, Spata33, Spata4, Spata45, Spata6, Spata6l, Spata7, Spats2, Spats2l, Spc24, Spc25, Spcs1, Spcs2, Spcs3,
Spdye4b, Specc1, Specc1l, Speer2, Speer4c2, Spef1, Speg, Spesp1, Spg11, Spg7, Sphk1, Sphk2, Spi1, Spice1, Spin1, Spindoc, Spink10, Spink13, Spink4, Spint1, Spint5, Spire2, Spmip2, Spmip6, Spmip7,
Spmip8, Spns1, Spns2, Spns3, Spo11, Spock2, Spon2, Spop, Spout1, Spp1, Sppl2a, Sppl2b, Sppl2c, Sppl3, Spred1, Spred2, Sprr1b, Sprr2d, Sprr2i, Sprtn, Spry2, Spry4, Spryd3, Spryd4, Spryd7,
Spsb1, Spsb2, Spsb3, Spta1, Sptan1, Sptb, Sptbn1, Sptbn4, Sptlc1, Sptlc2, Sptssa, Spty2d1, Sqle, Sqor, Sqstm1, Sra1, Src, Srcap, Srcin1, Srd5a1, Srd5a3, Srebf1, Srebf2, Srek1, Srek1ip1,
Srf, Srfbp1, Srgap2, Srgap3, Srgn, Sri, Srl, Srm, Srp14, Srp19, Srp68, Srp72, Srp9, Srpk2, Srpra, Srr, Srrd, Srrm1, Srrm2, Srrm3, Srrm4, Srrt, Srsf1, Srsf10, Srsf11,
Srsf12, Srsf2, Srsf3, Srsf4, Srsf5, Srsf6, Srsf7, Srsf9, Srxn1, Ss18, Ss18l1, Ssb, Ssbp1, Ssbp2, Ssbp3, Ssbp4, Ssc4d, Ssh1, Ssh2, Ssh3, Ssmem1, Ssna1, Sspo, Ssr1, Ssr2,
Ssr3, Ssr4, Ssrp1, Sstr3, Sstr5, Ssu2, Ssu72, Ssx2ip, St13, St18, St3gal1, St3gal2, St3gal3, St3gal4, St3gal5, St3gal6, St6gal1, St6gal2, St6galnac2, St6galnac3, St6galnac6, St7, St7l, St8sia4, Stab1,
Stab2, Stac2, Stag1, Stag2, Stag3, Stam, Stam2, Stambpl1, Stap2, Stard10, Stard13, Stard3, Stard3nl, Stard4, Stard5, Stard7, Stard9, Stat3, Stat5a, Stat5b, Stat6, Stau1, Stc2, Steap1, Steap2,
Steap3, Stil, Stim2, Stip1, Stk10, Stk11, Stk11ip, Stk16, Stk17b, Stk25, Stk3, Stk32b, Stk32c, Stk33, Stk35, Stk36, Stk38, Stk39, Stk4, Stk40, Stkld1, Stmn1, Stn1, Stom, Stoml1,
Stoml2, Ston2, Stpg1, Stra6, Stra6l, Strada, Stradb, Strap, Strbp, Strc, Strip1, Strip2, Strn, Strn3, Strn4, Stt3a, Stt3b, Stub1, Stx11, Stx12, Stx16, Stx18, Stx2, Stx3, Stx4a,
Stx5a, Stx6, Stx7, Stx8, Stxbp1, Stxbp2, Stxbp3, Stxbp4, Stxbp5, Stxbp6, Styk1, Styx, Styxl1, Sub1, Sucla2, Suclg1, Suclg2, Suco, Sufu, Sugct, Sugp1, Sugp2, Sugt1, Sulf1, Sult1e1,
Sult2a7, Sult5a1, Sult6b1, Sult6b2, Sumf1, Sumf2, Sumo1, Sumo2, Sumo3, Sun1, Sun2, Supt16, Supt20, Supt3, Supt4a, Supt5, Supt6, Supt7l, Supv3l1, Surf1, Surf2, Surf4, Surf6, Susd1, Susd3,
Susd6, Suv39h2, Suz12, Sv2b, Sv2c, Svbp, Svep1, Svil, Svop, Svopl, Svs3a, Svs5, Swap70, Swi5, Swt1, Syap1, Syde2, Syk, Sympk, Syn1, Syn2, Syncrip, Syndig1, Syne2, Syne3,
Syne4, Syngap1, Syngr1, Syngr2, Syngr3, Syngr4, Synj1, Synj2, Synj2bp, Synpo, Synpo2, Synrg, Syp, Sypl1, Sys1, Syt13, Syt14, Syt15, Syt2, Syt3, Syt4, Syt8, Syvn1, Szrd1, Szt2,
T, Tab2, Tab3, Tac2, Tac4, Tacc1, Tacc2, Tacc3, Taco1, Tacr1, Tada1, Tada2a, Tada2b, Tada3, Taf1, Taf10, Taf11, Taf12, Taf13, Taf15, Taf1a, Taf1b, Taf1c, Taf1d, Taf3,
Taf4, Taf5, Taf5l, Taf6, Taf6l, Taf7, Taf7l, Taf7l2, Taf8, Taf9, Tagln2, Tagln3, Tal1, Tamalin, Tamm41, Tanc1, Tanc2, Tank, Taok1, Taok3, Tapbpl, Tapt1, Tarbp2, Tardbp, Tarm1,
Tas1r1, Tas2r104, Tas2r113, Tas2r41, Tasor, Tasp1, Tatdn1, Tatdn2, Tatdn3, Tax1bp1, Taz, Tbata, Tbc1d1, Tbc1d10a, Tbc1d10b, Tbc1d13, Tbc1d14, Tbc1d15, Tbc1d16, Tbc1d17, Tbc1d19, Tbc1d20, Tbc1d22a, Tbc1d22b, Tbc1d24,
Tbc1d25, Tbc1d31, Tbc1d32, Tbc1d4, Tbc1d5, Tbc1d7, Tbc1d8, Tbc1d8b, Tbc1d9, Tbc1d9b, Tbcb, Tbcc, Tbccd1, Tbcd, Tbce, Tbcel, Tbck, Tbk1, Tbl1xr1, Tbl2, Tbl3, Tbp, Tbpl1, Tbrg1, Tbrg4,
Tbx15, Tbx19, Tbx2, Tbx3, Tbxas1, Tcaf3, Tcaim, Tcam1, Tcea1, Tcea2, Tceanc2, Tcerg1, Tcerg1l, Tcf12, Tcf24, Tcf25, Tcf3, Tcf4, Tcf7l1, Tcf7l2, Tcfl5, Tchh, Tchp, Tcim, Tcirg1,
Tcn2, Tcof1, Tcp1, Tcp11, Tcp11l1, Tcp11l2, Tcta, Tctn3, Tdg, Tdh, Tdp1, Tdp2, Tdrd1, Tdrd3, Tdrd7, Tdrd9, Tdrp, Tead2, Tec, Tecpr1, Tecpr2, Tecr, Tedc2, Teddm1a, Teddm2,
Tef, Tek, Telo2, Ten1, Tenm3, Tenm4, Tent2, Tent4a, Tent4b, Tent5b, Tepsin, Terb1, Terf1, Terf2, Tert, Tes, Tesc, Tesk1, Tesmin, Tespa1, Tet1, Tet2, Tet3, Tex14, Tex19.2,
Tex2, Tex22, Tex261, Tex264, Tex30, Tex52, Tex53, Tex9, Tfam, Tfap2c, Tfap4, Tfb2m, Tfdp2, Tfeb, Tfg, Tfip11, Tfpi, Tfr2, Tfrc, Tg, Tgds, Tgfb1, Tgfbr1, Tgfbr2, Tgfbr3,
Tgfbrap1, Tgif1, Tgif2, Tgm2, Tgs1, Tgtp1, Tgtp2, Thada, Thap1, Thap12, Thap2, Thap3, Thap4, Thap7, Thbd, Thbs2, Thbs3, Them6, Thnsl1, Thnsl2, Thoc1, Thoc2, Thoc3, Thoc6, Thra,
Thrap3, Thsd1, Thsd7a, Thtpa, Thumpd1, Thumpd3, Thy1, Thyn1, Tia1, Tial1, Tiam1, Tiam2, Ticam1, Ticam2, Ticrr, Tie1, Tifa, Tigar, Tigd2, Tigd3, Tigd5, Tigit, Timcc, Timeless, Timm10,
Timm10b, Timm13, Timm17a, Timm17b, Timm21, Timm23, Timm44, Timm50, Timm8b, Timm9, Timmdc1, Timp3, Tinagl1, Tinf2, Tiparp, Tipin, Tiprl, Tirap, Tjp1, Tjp2, Tjp3, Tk1, Tk2, Tkfc, Tkt,
Tlcd1, Tlcd2, Tlcd3a, Tlcd5, Tle1, Tle2, Tle3, Tle4, Tle5, Tle6, Tlk1, Tlk2, Tln1, Tlnrd1, Tlr3, Tlr5, Tlr6, Tlx2, Tm2d1, Tm2d2, Tm2d3, Tm4sf1, Tm4sf20, Tm6sf1, Tm6sf2,
Tm7sf2, Tm9sf1, Tm9sf2, Tm9sf3, Tm9sf4, Tma16, Tma7, Tmbim1, Tmbim4, Tmbim6, Tmc3, Tmc4, Tmc5, Tmc6, Tmc8, Tmcc1, Tmcc2, Tmcc3, Tmco1, Tmco2, Tmed1, Tmed10, Tmed2, Tmed3, Tmed4,
Tmed7, Tmed9, Tmeff1, Tmeff2, Tmem100, Tmem101, Tmem106b, Tmem106c, Tmem107, Tmem108, Tmem11, Tmem115, Tmem116, Tmem120b, Tmem123, Tmem126a, Tmem126b, Tmem127, Tmem128, Tmem129, Tmem130, Tmem131, Tmem131l, Tmem132a, Tmem132b,
Tmem132d, Tmem135, Tmem138, Tmem143, Tmem144, Tmem145, Tmem147, Tmem14c, Tmem150b, Tmem154, Tmem158, Tmem161a, Tmem163, Tmem164, Tmem165, Tmem167, Tmem167b, Tmem168, Tmem170, Tmem170b, Tmem171, Tmem175, Tmem178, Tmem178b, Tmem179b,
Tmem18, Tmem183a, Tmem184a, Tmem184b, Tmem184c, Tmem185b, Tmem19, Tmem190, Tmem191, Tmem192, Tmem198b, Tmem203, Tmem204, Tmem205, Tmem208, Tmem209, Tmem213, Tmem214, Tmem215, Tmem216, Tmem217, Tmem219, Tmem220, Tmem222, Tmem223,
Tmem229b, Tmem230, Tmem234, Tmem237, Tmem238, Tmem238l, Tmem239, Tmem240, Tmem243, Tmem245, Tmem248, Tmem25, Tmem253, Tmem256, Tmem258, Tmem259, Tmem260, Tmem265, Tmem267, Tmem268, Tmem270, Tmem271rt, Tmem273, Tmem278, Tmem38a,
Tmem39a, Tmem40, Tmem41a, Tmem41b, Tmem42, Tmem43, Tmem45a, Tmem50b, Tmem51, Tmem52b, Tmem59, Tmem60, Tmem62, Tmem63a, Tmem63b, Tmem63c, Tmem64, Tmem65, Tmem68, Tmem70, Tmem79, Tmem80, Tmem82, Tmem86a, Tmem86b,
Tmem87b, Tmem9, Tmem91, Tmem94, Tmem97, Tmem9b, Tmf1, Tmie, Tmigd3, Tmod1, Tmod3, Tmpo, Tmppe, Tmprss11g, Tmprss12, Tmprss3, Tmprss5, Tmprss7, Tmsb10, Tmsb4x, Tmt1a2, Tmtc2, Tmtc3, Tmub1, Tmub2,
Tmx1, Tmx3, Tmx4, Tnc, Tnfaip1, Tnfaip2, Tnfaip3, Tnfaip8, Tnfrsf12a, Tnfrsf13b, Tnfrsf13c, Tnfrsf14, Tnfrsf18, Tnfrsf19, Tnfrsf1a, Tnfrsf21, Tnfrsf23, Tnfrsf26, Tnfrsf4, Tnfrsf9, Tnfsf11, Tnfsf12, Tnfsf13, Tnfsf13b, Tnfsf14,
Tnfsf9, Tnfsfm13, Tnik, Tnip1, Tnip2, Tnk1, Tnk2, Tnks, Tnks2, Tnnc1, Tnnc2, Tnni1, Tnni2, Tnni3, Tnnt1, Tnnt2, Tnp1, Tnpo1, Tnpo2, Tnpo3, Tnrc6b, Tnrc6c, Tns1, Tob1, Tob2,
Toe1, Togaram1, Togaram2, Tollip, Tom1, Tom1l1, Tom1l2, Tomm20, Tomm22, Tomm34, Tomm40, Tomm5, Tomm6, Tomm7, Tomm70a, Top1, Top2a, Top3a, Top3b, Top6bl, Topbp1, Topors, Tor1a, Tor1aip1, Tor1aip2,
Tor1b, Tor2a, Tor3a, Tox2, Tox4, Tpbg, Tpcn1, Tpd52, Tpd52l1, Tpd52l2, Tpgs2, Tph1, Tpi1, Tpk1, Tpm1, Tpm2, Tpm3, Tpm4, Tpmt, Tpp2, Tppp, Tppp3, Tpr, Tpra1, Tprg1l,
Tprkb, Tpst1, Tpst2, Tpt1, Tpx2, Tra2a, Tra2b, Trabd, Trabd2b, Tradd, Traf1, Traf2, Traf3ip2, Traf3ip3, Traf4, Traf5, Traf6, Trafd1, Traip, Traj15, Traj28, Traj41, Traj42, Traj53, Trak2,
Tram1, Tram2, Trap1, Trappc10, Trappc11, Trappc12, Trappc13, Trappc14, Trappc2, Trappc2b, Trappc2l, Trappc3, Trappc4, Trappc6a, Trappc6b, Trappc8, Trappc9, Trat1, Trav13-2, Trbc2, Trbj2-1, Trbj2-2, Trbv1, Trbv13-1, Trbv13-2,
Trdc, Trdj1, Trdv2-2, Trem1, Treml1, Treml2, Treml4, Trex1, Trf, Trgc4, Trgv7, Triap1, Trib1, Trib2, Trib3, Trim10, Trim12c, Trim13, Trim14, Trim16, Trim2, Trim23, Trim24, Trim27, Trim28,
Trim3, Trim30a, Trim30b, Trim32, Trim35, Trim36, Trim38, Trim39, Trim41, Trim44, Trim45, Trim47, Trim50, Trim56, Trim6, Trim63, Trim66, Trim67, Trim68, Trim7, Triobp, Trip10, Trip11, Trip12, Trip13,
Trip4, Trip6, Trir, Trit1, Trmo, Trmt1, Trmt10a, Trmt11, Trmt112, Trmt13, Trmt1l, Trmt2a, Trmt44, Trmt5, Trmt6, Trmt61a, Trnau1ap, Trnt1, Tro, Troap, Trp53, Trp53bp1, Trp53bp2, Trp53i11, Trp53i13,
Trp53inp1, Trp53inp2, Trp53rka, Trp53rkb, Trp73, Trpc2, Trpc4ap, Trpc5, Trpc6, Trpm2, Trpm4, Trpm5, Trpm6, Trpm7, Trpm8, Trps1, Trpt1, Trpv2, Trpv4, Trrap, Trub2, Tsc1, Tsc2, Tsc22d1, Tsc22d2,
Tsc22d3, Tsc22d4, Tsen15, Tsen34, Tsen54, Tsfm, Tsg101, Tsga10, Tsga10ip, Tsga13, Tshz2, Tsku, Tsn, Tsnax, Tsnaxip1, Tspan13, Tspan14, Tspan18, Tspan32, Tspan33, Tspan4, Tspan5, Tspan8, Tspan9, Tspo,
Tspo2, Tspyl1, Tspyl3, Tsr1, Tssc4, Tssk6, Tst, Tstd1, Tstd2, Tstd3, Ttbk2, Ttc1, Ttc13, Ttc14, Ttc16, Ttc17, Ttc19, Ttc21b, Ttc22, Ttc23, Ttc23l, Ttc24, Ttc28, Ttc3, Ttc33,
Ttc34, Ttc39a, Ttc39b, Ttc39d, Ttc4, Ttc41, Ttc6, Ttc7, Ttc9c, Ttf1, Ttf2, Tti1, Tti2, Ttk, Ttll1, Ttll10, Ttll11, Ttll12, Ttll13, Ttll3, Ttll5, Ttll7, Ttll9, Ttn, Ttpal,
Ttyh2, Ttyh3, Tub, Tuba1a, Tuba1b, Tuba1c, Tuba4a, Tuba8, Tubb2a, Tubb2b, Tubb4b, Tubb5, Tubb6, Tubd1, Tube1, Tubgcp2, Tubgcp3, Tubgcp4, Tubgcp5, Tubgcp6, Tufm, Tulp1, Tulp2, Tulp3, Tulp4,
Tusc1, Tusc2, Tut4, Tut7, Tvp23b, Twf1, Twf2, Twist1, Twnk, Twsg1, Txk, Txlna, Txn1, Txn2, Txndc11, Txndc12, Txndc15, Txndc16, Txndc5, Txndc9, Txnip, Txnl1, Txnl4a, Txnl4b, Txnrd1,
Txnrd2, Tyms, Tyro3, Tyrobp, Tyrp1, Tysnd1, Tyw1, Tyw2, Tyw5, Tzmp1, U2af1, U2af1l4, U2af2, U2surp, Uap1, Uap1l1, Uba1, Uba2, Uba3, Uba5, Uba52, Uba6, Uba7, Ubac1, Ubac2,
Ubald1, Ubald2, Ubap1, Ubap2, Ubap2l, Ubash3a, Ubash3b, Ubb, Ubc, Ube2a, Ube2b, Ube2c, Ube2d1, Ube2d2a, Ube2d3, Ube2e1, Ube2e2, Ube2e3, Ube2f, Ube2fb, Ube2g1, Ube2g2, Ube2h, Ube2i, Ube2j1,
Ube2j2, Ube2k, Ube2l6, Ube2m, Ube2n, Ube2o, Ube2q1, Ube2r2, Ube2s, Ube2t, Ube2v1, Ube2v2, Ube2w, Ube2z, Ube3a, Ube3b, Ube3c, Ube4a, Ube4b, Ubfd1, Ubl3, Ubl4a, Ubl5, Ubl7, Ublcp1,
Ubn1, Ubn2, Ubox5, Ubp1, Ubqln1, Ubqln2, Ubqlnl, Ubr1, Ubr2, Ubr3, Ubr4, Ubr5, Ubr7, Ubtd1, Ubtd2, Ubxn1, Ubxn11, Ubxn2a, Ubxn2b, Ubxn6, Ubxn7, Ubxn8, Uchl1, Uchl5, Uck1,
Uck2, Uckl1, Ucn, Ucp2, Ucp3, Uevld, Ufd1, Ufl1, Ufm1, Ufsp2, Ugcg, Ugdh, Uggt1, Ugp2, Ugt1a1, Ugt1a2, Ugt1a6a, Ugt1a6b, Ugt1a9, Ugt2b36, Uhmk1, Uhrf1, Uhrf2, Uimc1, Ulbp1,
Ulk1, Ulk2, Ulk3, Ulk4, Umad1, Unc119, Unc13a, Unc13b, Unc13d, Unc45a, Unc45b, Unc50, Unc5a, Unc5b, Unc5c, Unc5cl, Unc5d, Unc79, Unc93b1, Unk, Unkl, Upf1, Upf2, Upf3a, Upk1a,
Upk1b, Upk2, Upk3b, Upp1, Upp2, Uqcc1, Uqcc2, Uqcc3, Uqcc4, Uqcc5, Uqcc6, Uqcr10, Uqcr11, Uqcrc1, Uqcrc2, Uqcrfs1, Uqcrh, Uqcrq, Urb1, Urb2, Urgcp, Uri1, Urm1, Uroc1, Urod,
Uros, Usb1, Use1, Usf1, Usf3, Ush1c, Ush2a, Uso1, Usp1, Usp10, Usp11, Usp12, Usp14, Usp15, Usp16, Usp18, Usp19, Usp2, Usp20, Usp21, Usp22, Usp25, Usp28, Usp3, Usp30,
Usp31, Usp32, Usp33, Usp34, Usp35, Usp36, Usp37, Usp38, Usp39, Usp4, Usp40, Usp42, Usp45, Usp46, Usp47, Usp48, Usp49, Usp5, Usp51, Usp53, Usp54, Usp6nl, Usp8, Usp9x, Uspl1,
Utp14a, Utp14b, Utp15, Utp18, Utp3, Utp4, Utp6, Utrn, Uvrag, Uvssa, Uxs1, V1ra8, Vac14, Vamp1, Vamp2, Vamp4, Vamp8, Vangl1, Vapa, Vapb, Vars1, Vars2, Vasp, Vat1, Vav1,
Vax1, Vax2, Vbp1, Vcam1, Vcan, Vcl, Vcpip1, Vcpkmt, Vdac1, Vdac2, Vdac3, Vdr, Vegfa, Vegfc, Vgf, Vgll1, Vgll4, Vhl, Vil1, Vill, Vim, Vipas39, Virma, Vit, Vkorc1,
Vkorc1l1, Vma12, Vma22, Vmac, Vmn1r12, Vmn1r181, Vmn1r196, Vmn1r235, Vmn1r30, Vmn1r39, Vmn1r4, Vmn1r5, Vmn1r53, Vmn1r6, Vmn1r70, Vmn1r8, Vmn2r111, Vmn2r86, Vmn2r93, Vmp1, Vopp1, Vpreb1a, Vpreb3, Vps11, Vps13a,
Vps13b, Vps13c, Vps13d, Vps16, Vps25, Vps26a, Vps26b, Vps28, Vps33a, Vps33b, Vps35, Vps35l, Vps36, Vps37a, Vps37b, Vps37c, Vps37d, Vps39, Vps45, Vps4a, Vps4b, Vps51, Vps53, Vps54, Vps72,
Vps8, Vps9d1, Vrk1, Vrk2, Vrk3, Vrtn, Vsig10, Vsig2, Vsir, Vstm5, Vta1, Vtcn1, Vti1a, Vti1b, Vwa1, Vwa3a, Vwa3b, Vwa5b1, Vwa5b2, Vwce, Vwf, Wac, Wapl, Wars1, Wars2,
Wasf1, Wasf2, Washc1, Washc2, Washc4, Washc5, Wasl, Wbp1, Wbp11, Wbp1l, Wbp2, Wbp4, Wdcp, Wdfy1, Wdfy2, Wdfy3, Wdhd1, Wdpcp, Wdr1, Wdr11, Wdr12, Wdr13, Wdr18, Wdr25, Wdr26,
Wdr27, Wdr3, Wdr31, Wdr37, Wdr38, Wdr4, Wdr41, Wdr43, Wdr44, Wdr45b, Wdr47, Wdr48, Wdr5, Wdr53, Wdr55, Wdr59, Wdr5b, Wdr6, Wdr62, Wdr64, Wdr7, Wdr73, Wdr74, Wdr75, Wdr76,
Wdr77, Wdr81, Wdr83, Wdr83os, Wdr86, Wdr89, Wdr90, Wdr93, Wdsub1, Wdtc1, Wee1, Wee2, Wfdc1, Wfdc15b, Wfdc3, Wfdc5, Wfdc8, Wfikkn2, Whamm, Whr1, Wif1, Wipf1, Wipi1, Wipi2, Wiz,
Wls, Wnk1, Wnk4, Wnt10a, Wnt16, Wnt3, Wnt3a, Wnt6, Wnt9a, Wnt9b, Wrap53, Wrap73, Wrn, Wrnip1, Wsb1, Wsb2, Wtap, Wwc2, Wwox, Wwp1, Wwp2, Wwtr1, Xbp1, Xcr1, Xdh,
Xiap, Xirp1, Xkr5, Xkr6, Xkr8, Xndc1, Xntrpc, Xpc, Xpnpep1, Xpnpep3, Xpo1, Xpo4, Xpo5, Xpo6, Xpot, Xpr1, Xrcc2, Xrcc3, Xrcc4, Xrcc5, Xrcc6, Xrn2, Xrra1, Xtbd1, Xxylt1,
Xylt1, Xylt2, Yae1d1, Yaf2, Yap1, Yars1, Yars2, Ybx1, Ydjc, Yeats4, Yes1, Yif1b, Yipf1, Yipf2, Yipf3, Yipf4, Yipf5, Yipf6, Yjefn3, Yju2, Yju2b, Ykt6, Ylpm1, Yme1l1, Ypel1,
Ypel3, Ypel5, Yrdc, Ythdc1, Ythdc2, Ythdf1, Ythdf2, Ythdf3, Ywhab, Ywhae, Ywhag, Ywhah, Ywhaq, Ywhaz, Zan, Zap70, Zbed4, Zbp1, Zbtb1, Zbtb11, Zbtb12, Zbtb14, Zbtb17, Zbtb18, Zbtb2,
Zbtb20, Zbtb21, Zbtb24, Zbtb25, Zbtb26, Zbtb3, Zbtb34, Zbtb35, Zbtb37, Zbtb38, Zbtb39, Zbtb4, Zbtb40, Zbtb41, Zbtb43, Zbtb44, Zbtb45, Zbtb46, Zbtb47, Zbtb48, Zbtb49, Zbtb5, Zbtb6, Zbtb7a, Zbtb7b,
Zbtb9, Zc3h10, Zc3h12a, Zc3h13, Zc3h14, Zc3h15, Zc3h18, Zc3h3, Zc3h4, Zc3h6, Zc3h7a, Zc3hav1, Zc3hav1l, Zc3hc1, Zcchc13, Zcchc14, Zcchc17, Zcchc2, Zcchc4, Zcchc7, Zcchc8, Zcchc9, Zcrb1, Zcwpw1, Zdhhc11,
Zdhhc12, Zdhhc13, Zdhhc14, Zdhhc16, Zdhhc17, Zdhhc2, Zdhhc20, Zdhhc21, Zdhhc23, Zdhhc24, Zdhhc3, Zdhhc5, Zdhhc6, Zdhhc7, Zeb1, Zeb2, Zer1, Zfand1, Zfand2a, Zfand2b, Zfand3, Zfand4, Zfand5, Zfas1, Zfat,
Zfc3h1, Zfhx2, Zfp1, Zfp1001, Zfp1006, Zfp101, Zfp106, Zfp11, Zfp110, Zfp113, Zfp119b, Zfp120, Zfp143, Zfp146, Zfp148, Zfp157, Zfp169, Zfp180, Zfp189, Zfp202, Zfp207, Zfp212, Zfp213, Zfp217, Zfp219,
Zfp235, Zfp236, Zfp239, Zfp24, Zfp251, Zfp260, Zfp263, Zfp266, Zfp27, Zfp273, Zfp275, Zfp276, Zfp277, Zfp28, Zfp280b, Zfp280d, Zfp286, Zfp292, Zfp296, Zfp300, Zfp316, Zfp318, Zfp319, Zfp322a, Zfp324,
Zfp326, Zfp335, Zfp341, Zfp346, Zfp354a, Zfp354b, Zfp354c, Zfp358, Zfp36, Zfp365, Zfp367, Zfp369, Zfp36l1, Zfp36l2, Zfp382, Zfp383, Zfp384, Zfp385a, Zfp385b, Zfp385c, Zfp397, Zfp398, Zfp40, Zfp407, Zfp408,
Zfp41, Zfp414, Zfp420, Zfp422, Zfp423, Zfp426, Zfp428, Zfp438, Zfp444, Zfp446, Zfp451, Zfp46, Zfp472, Zfp473, Zfp507, Zfp511, Zfp512b, Zfp513, Zfp516, Zfp518a, Zfp518b, Zfp521, Zfp526, Zfp536, Zfp54,
Zfp541, Zfp553, Zfp558, Zfp560, Zfp566, Zfp568, Zfp574, Zfp575, Zfp58, Zfp580, Zfp592, Zfp593, Zfp593os, Zfp597, Zfp598, Zfp605, Zfp607b, Zfp608, Zfp609, Zfp617, Zfp618, Zfp619, Zfp62, Zfp622, Zfp623,
Zfp628, Zfp629, Zfp638, Zfp639, Zfp64, Zfp641, Zfp644, Zfp646, Zfp647, Zfp652, Zfp653, Zfp655, Zfp661, Zfp663, Zfp664, Zfp668, Zfp672, Zfp68, Zfp687, Zfp688, Zfp69, Zfp692, Zfp696, Zfp7, Zfp706,
Zfp707, Zfp708, Zfp709, Zfp715, Zfp719, Zfp740, Zfp746, Zfp747l1, Zfp750, Zfp763, Zfp768, Zfp771, Zfp777, Zfp784, Zfp786, Zfp787, Zfp788, Zfp790, Zfp800, Zfp804a, Zfp809, Zfp81, Zfp819, Zfp82, Zfp821,
Zfp825, Zfp827, Zfp830, Zfp84, Zfp865, Zfp866, Zfp87, Zfp871, Zfp873, Zfp874b, Zfp882, Zfp9, Zfp91, Zfp93, Zfp935, Zfp936, Zfp938, Zfp94, Zfp940, Zfp946, Zfp948, Zfp949, Zfp951, Zfp956, Zfp959,
Zfp960, Zfp963, Zfp974, Zfp975, Zfp976, Zfp981, Zfp982, Zfp985, Zfp988, Zfp992, Zfp998, Zfpl1, Zfpm1, Zfpm2, Zfr, Zfx, Zfyve1, Zfyve16, Zfyve19, Zfyve21, Zfyve27, Zfyve28, Zg16, Zgpat, Zgrf1,
Zhx1, Zhx2, Zhx3, Zic1, Zkscan1, Zkscan17, Zkscan2, Zkscan5, Zkscan6, Zmat1, Zmat2, Zmat3, Zmat4, Zmat5, Zmiz1, Zmiz2, Zmym1, Zmym3, Zmym4, Zmym5, Zmym6, Zmynd10, Zmynd11, Zmynd12, Zmynd15,
Zmynd19, Zmynd8, Znfx1, Zng1, Znhit1, Znhit2, Znhit3, Znhit6, Znrd2, Znrf1, Znrf2, Znrf3, Znrf4, Zp1, Zpld2, Zpr1, Zranb2, Zranb3, Zrsr2-ps1, Zscan10, Zscan12, Zscan20, Zscan21, Zscan22, Zscan25,
Zscan26, Zscan29, Zswim1, Zswim2, Zswim3, Zswim4, Zswim5, Zswim6, Zswim7, Zswim8, Zswim9, Zup1, Zw10, Zwilch, Zxdc, Zyg11b, Zyx, Zzef1, Zzz3
